impaired lipolysis
Mus musculus (genes given as human orthologs), Harmonizome dataset MPO Gene-Phenotype Associations

reduction in the rate of the hydrolysis of fat into free fatty acids (Mammalian Phenotype Ontology, MP_0008033)

Link: http://www.informatics.jax.org/searches/Phat.cgi?id=MP:0008033
Set type: phenotype
Association: gene-phenotype associations from phenotyping studies of knockout mice
Measurement: association by various assays depending on phenotype

Genes (13):
- ABHD5 (abhydrolase domain containing 5, lysophosphatidic acid acyltransferase)
- AZGP1 (alpha-2-glycoprotein 1, zinc-binding)
- CAV1 (caveolin 1)
- CEBPB (CCAAT enhancer binding protein beta)
- COL18A1 (collagen type XVIII alpha 1 chain)
- FABP4 (fatty acid binding protein 4)
- FGF21 (fibroblast growth factor 21)
- HCAR1 (hydroxycarboxylic acid receptor 1)
- IRS1 (insulin receptor substrate 1)
- MGLL (monoglyceride lipase)
- PLIN1 (perilipin 1)
- PNPLA2 (patatin like domain 2, triacylglycerol lipase)
- THRA (thyroid hormone receptor alpha)
